Organism: Mus musculus (genes given as human orthologs)
Source: Harmonizome dataset Allen Brain Atlas Adult Mouse Brain Tissue Gene Expression Profiles
Set type: tissue
Association: gene-tissue associations by differential expression of gene across tissues
Measurement: gene expression by in situ hybridization

High expression (464):
KLK10 UBE3D NEK3 CRYGB EXOSC5 FAM221B TACR2 NEUROD4 RUFY1 ME1 SHROOM4 CLEC11A SUN3 FIRRM DRD5 LPCAT2 PEG3 C8A TAMM41 ZNF526 DHX35 PEDS1 DUSP22 SIMC1 TVP23A
TSKS POR GGPS1 RPGRIP1L VSX1 SPX ZSCAN22 BRIX1 ATP6V1B1 CXXC4 TOP1MT RPS20 PPL GEMIN8 RWDD1 NHEJ1 BUD23 RAB3GAP1 CRYGN WTAP TEX56P LRRC75B DDX51 PWWP2B RHCG
TCF7L1 COXFA4L2 ERH ZNF449 POLG2 TNKS ANKRD44 TYR TMCO6 PHTF1 RPS18 PTGER2 HNF1A ABCA1 HELB RPS4Y1 PLIN5 ARHGEF18 SMIM1 STAG2 OR4B1 TMEM86B STC2 ZNF420 KCNK5
SPAG11B SARNP GNAT1 OR51D1 TRAF1 TPD52L3 MOGS CECR2 OAS2 SLC7A6 ZNF551 FEN1 NINL RHBDL2 NPAS1 CCDC87 FAT1 ACHE MAN2C1 MAP3K2 APOH PBK GLIS2 BCHE TJAP1
POMT1 XKR6 FERMT1 GPAA1 LPCAT1 ANAPC1 RPL13 S100A14 MMS22L SENP8 WASHC4 GJD3 TTC3 AWAT2 FAM181B NFKBIB SARS2 TMIE C19orf38 GIP BEGAIN METTL13 PKMYT1 LRRC24 ADGRG6
DIAPH1 SPCS1 TUSC1 MPST S1PR2 C5orf63 AREG RNASEH2C IGSF10 ZNF592 CYP20A1 RUVBL2 HTRA2 ACSM2A RNF113A ZFP92 HSDL1 TMX4 ZNF329 ZNF235 CMC1 FCHSD2 FAM3B SALL2 SCAMP1
IFTAP RGS9BP BFSP1 KANSL1L NR0B1 PDCD2L WDR41 IL38 ZFP90 RFT1 IDI1 CITED1 THOC3 GPLD1 DSCC1 SIRT1 RAB9B WRN BANF1 RC3H1 NAA25 WNT2 PRPF8 CIT ITFG1
GPR160 BLOC1S6 ST6GALNAC1 AP1M2 RRN3 CHAT ATP6V1G3 DDX18 CCL4 CFAP184 REL TFCP2L1 PABPC1L RAC3 WIPI2 BTNL9 ERI2 ZIK1 PDCL3 FBXO5 RNMT CHRDL1 SCO1 MUTYH SPEM1
CPN2 IRX4 UBR1 CYREN RPP30 NPNT NSUN4 LRRIQ4 GIMAP6 GABRA3 WT1 PAIP2B C1orf162 CDC7 ALG14 LTB ATXN3 CASK SERPINE1 NOL9 IL33R EGFLAM PTRH1 CCNA2 CSE1L
BTBD2 IGDCC4 PARD3B SYNGR3 SEM1 NEUROG1 HTRA4 PCDHGB3 MED30 GPSM1 TMPRSS15 TSR2 GAP43 C3AR1 NIPBL PRP4K RECQL TFAP2C CLMP CENPC SUGT1 LETM2 ARHGEF10 CFAP57 MAGEA11
ADGRG1 AXDND1 CRISPLD2 S100A5 AIDA OR8I2 CPA2 RICTOR SLC35E1 NAP1L5 SPIN1 PMS2 IRX3 ITSN2 ZNF569 GUK1 INIP AKAP14 ANTKMT CYGB GPR39 SF3B4 CA1 MUS81 OGG1
UBE2U BATF PREP YEATS2 RRP1B AP4B1 LZTS2 LNPEP FBXL18 EMILIN1 PPP1R3G KRT79 HJV SH3RF2 USP9X SYMPK RECQL4 UFD1 BTBD7 FTO IFRD2 ARL6IP1 RSPH4A TMEM102 TENT4A
ITGA9 NOL12 VGLL4 RGP1 SMARCD3 VN1R4 SIX6 PCYT2 PROSER1 IQCB1 UNC13C KLHDC9 EXOC3L4 RPS6 SMARCC1 APOBEC2 TNFRSF14 PLCXD3 KRT14 RESP18 NDUFB4 RXFP2 HEXIM2 USP25 ALG5
DAB2 FSAF1 KCTD4 VIRMA ARFRP1 PEX6 HMGCLL1 GDPGP1 DYNLT1 RARS2 TRAPPC1 LVRN SAXO5 HILPDA UPK2 CDX4 VEGFB SAXO6 CXCR3 GALNT5 CENPL EID3 CIP2A SGF29 TPRG1L
TNFAIP8 CEP250 ZGRF1 TBC1D2 NSRP1 HCCS BNC2 PAFAH1B1 C19orf81 PNCK PTER NOP14 ZCCHC2 TRADD STAR PCID2 CPVL KCTD10 WAC CFAP69 SCAMP2 RGL2 DRC3 BAZ2B PLXNA1
LY75 FAM151B TREH TMEM132C ZP2 QTRT2 TPRA1 CPM EPHB1 MCM5 SNAP47 ZNHIT6 CEP290 UNC45B GDPD3 MTERF3 COASY USP30 S1PR4 GALM TSPO2 EPC2 KNSTRN DTWD2 SQLE
GPR149 SMARCAL1 NAA40 FAM135A CDV3 ECI2 HPSE CPT1B UBN1 DGKK TSEN15 PAX5 EPHB2 H2BW2 CBR1 MECP2 ESRP2 IREB2 CASKIN1 TNNI3 HOXA2 RUNX2 CSN2 POLR2F HIBCH
TTYH2 RND3 CKAP5 TRIM6 FBXW8 AIRIM NDN TXNL4A IL12A MAPKBP1 FCHSD1 SLC6A2 ARL14EPL MTIF3 SLC9B2 CBX1 TXNRD1 MEI4 SEMA7A IPO8 TNNI3K CERS1 STAC MAP7 NIPAL1
C16orf54 IL23A RCL1 CFAP70 RLIG1 SERPINF2 SNAPC5 CNTN5 CYB5D1 ADIPOR1 IKBIP RBM46 AKTIP COLGALT2

Low expression (350):
SIM1, NEK8, SLC26A2, C12orf60, PKD1L2, C20orf173, CTXN2, FARS2, ALG3, GEMIN5, PRELID2, CRTC2, DPYD, OR2T6, POGLUT2, ACVR1C, TLR9, ZC3H12B, PSMD8, PTGS2, IL4, GSTO2, AP3B1, ALG9, CFAP299,
GAS2L1, NFIA, SHMT1, ANKRD28, CSRNP2, SLC25A44, STMND1, KPRP, PHF7, RFX2, C20orf141, NRARP, PLA2G3, EFCAB7, GP6, RAMP2, OR4M1, WASF1, DNAJC17, SCARF2, SMIM23, MAGT1, MIER2, PHF21B, CLEC4G,
RTCB, ANXA13, ACTRT3, TPM3, PLAC1, USB1, STXBP2, JMJD4, HDGFL2, PPP1CA, ARID5A, SLC16A10, SLC25A32, FAM53A, HNRNPF, TMA7, MMRN1, COMMD3-BMI1, GLMP, CD79A, TEX44, OTOG, GML, FILIP1, ARG1,
DAPK2, ATAD2, CFLAR, RTN4RL1, CIMIP2B, RPA3, ACSS3, CLYBL, PEX11A, KLHL34, LIPG, DUSP4, UBA1, CXCL6, RNF2, NSUN6, RASSF7, C4orf17, YBX1, PCK1, DDIAS, SPTLC3, SENP1, ENTPD5, AP5M1,
ZNF263, SLC4A1, KLHL3, KICS2, ASF1B, DAPL1, CCDC182, L3HYPDH, CINP, DDX3Y, TIPARP, CXCL10, PNLIPRP1, ZNF292, IBA57, SURF6, HSCB, CETN3, SSPN, ZXDC, SLC25A35, YPEL1, B3GNT7, METTL22, UTP18,
POC1A, TTLL10, C10orf62, SMTNL2, MFSD11, CCNB2, AZIN1, MCM4, ISY1-RAB43, MIDN, EMD, MYH3, PRSS22, DNAAF6, PTCRA, ABHD2, ARHGAP25, UBE2D1, UBQLN3, MSRB3, CLBA1, ZNF799, KRT32, RALGAPB, FOSL1,
FXYD1, MRPS18C, SRSF11, TWSG1, GABPB2, CRYM, OR2V2, PRPH2, INHBC, EHD2, CLDN18, RTL4, C9orf40, ARF6, MKRN1, HSF2, VKORC1, MPG, OR8D4, MORN3, ASB9, ITGA1, RIPK3, COQ8B, YES1,
G6PC1, FANCG, PAG1, NEURL2, PPIL6, GALNT4, MYOD1, S100A8, TMEM161B, GTF2A2, ESYT3, ZFP3, TBC1D1, SNAP29, PGBDF, TOGARAM2, HAUS1, KLHL32, TBX10, KDF1, CIAO3, NARS2, TMEM209, THRB, CPA3,
GREB1L, HSD17B14, CARM1, SH3RF3, MED7, HEBP2, TMEM107, SELENOV, TM9SF1, CLDN6, BEND3, PHOX2A, RPL3L, CLCN1, MRPL30, DUS4L, MOCOS, BTK, PCGF1, BYSL, GPR4, SLC44A3, PPP1R2, MED10, RNF41,
MRPL57, FAM124B, PEAK1, DNAH2, TAP2, IER5, MINDY1, CCDC117, TRIOBP, TAPBPL, RPL22, FBXO6, SPEF2, GBP6, TAF7L, PTGR1, H4C16, RBPMS2, LPXN, WDR74, PDIK1L, MRPS23, FAM167A, SEC16A, CCS,
MIA2, OTOR, FBXL6, REM1, MPEG1, MS4A2, BTG3, RCC1L, CSNK1G3, KLRB1, RFX3, TLR6, BPIFB2, TMLHE, SEC63, TTLL6, BBS1, STAT4, CNOT8, REG1A, BRPF3, ALPK3, CFD, HTR2B, C1QTNF2,
SRPK3, PSMG3, RAB3D, HOXB6, ULBP1, TFAP2E, CABP2, CDCA7, TROAP, MAP3K19, CENPH, OR2T1, FOXF2, FJX1, TWF2, RNF144A, KCP, ZC2HC1B, PPIH, TRAM2, LAIR1, MRPL27, CWC22, CORO2B, TAS2R40,
GRB7, SLC35D4, TEX26, ARPP19, ABL2, NALCN, KRT1, TYROBP, LAMB1, TBXT, OTOL1, FPR2, DPPA2, LEP, IFT56, TARM1, AXL, OBSCN, CLPX, DSP, VPS54, C1QTNF7, ILF2, RAD51AP1, ZW10,
PTP4A3, SUCNR1, PRDM10, FBXW4, SVBP, MAD2L1BP, NECTIN2, SOCS3, PPY, NDP, HDAC4, GPR161, XKR8, SLC4A11, OR10Q1, ARL6, CNOT6L, DPM3, DENND6A, PRKAB1, GSX1, SYCE3, METTL18, EMP3, TSPAN33

Gene set: isthmic liminal reticular area
